cytosolic large ribosomal subunit (GO:0022625)
Mus musculus, miEAA, GO Annotations indirect mature

microRNAs (28):
mmu-miR-3071-5p mmu-miR-484 mmu-miR-5125 mmu-miR-292a-5p mmu-miR-3113-5p mmu-miR-1199-5p mmu-miR-546 mmu-miR-5119 mmu-miR-3064-5p mmu-miR-3110-5p mmu-miR-3473d mmu-miR-3089-5p mmu-miR-3087-3p mmu-miR-1981-5p mmu-miR-290a-5p mmu-miR-1971 mmu-miR-495-3p mmu-miR-5123 mmu-miR-674-5p mmu-miR-1896 mmu-miR-764-5p mmu-miR-1195 mmu-miR-1192 mmu-miR-3085-3p mmu-miR-1946a
mmu-miR-24-3p mmu-miR-466g mmu-miR-3470b
